# Coffin-Siris syndrome 6

Organism: Homo sapiens
Source: Rat Genome Database disease ontology annotations
Evidence codes: IAGP association of genotype and phenotype

A Coffin-Siris syndrome that is characterized by short stature, sparse hair, mild to severe intellectual disability, coarse facial features, and variable behavioral anomalies and that has material basis in heterozygous mutation in the ARID2 gene on chromosome 12q12.

Genes annotated directly (2):
- ARID2 (AT-rich interaction domain 2): IAGP from ClinVar; IAGP from OMIM; IAGP from ClinVar PMID:25741868; 1 more
- GIGYF1 (GRB10 interacting GYF protein 1): IAGP from ClinVar PMID:25741868

Identifier: DOID:0080297
Synonyms: ARID2-RELATED BAFOPATHY; ARID2-RELATED CONDITION; ARID2-RELATED DISORDERS; CSS6
Parent terms: is a Coffin-Siris syndrome
